Organism: Homo sapiens
Source: Enrichr library Reactome 2022
Set type: genes taking part in a curated pathway
Resource: https://reactome.org/download-data

Genes (32):
LCK, PDPK1, PIK3CA, SPNS1, PIK3CB, PTPN6, LCP2, VAV2, PIK3R5, RHOG, VAV3, VAV1, CLEC1B, RHOB, RAC2, FCER1G, PTPN11, PIK3CG, LYN, PLCG2, RHOA, PIK3R1, PIK3R3, PIK3R2, PDPN,
SYK, GP6, CDC42, PRKCZ, RNASE1, FYN, PIK3R6

Gene list: GPVI-mediated Activation Cascade R-HSA-114604
